Organism: Mus musculus
Source: Gene Ontology annotations
Aspect: biological process
Evidence codes: IDA direct assay; IEA electronic annotation; ISA sequence alignment; ISO sequence orthology

Genes annotated directly (5):
- Nefh (neurofilament, heavy polypeptide): involved in, ISO
- Nfe2l2 (nuclear factor, erythroid derived 2, like 2): acts upstream of or within, IDA PMID:17003472
- Ifng (interferon gamma): acts upstream of or within, IDA PMID:17003472
- Nefl (neurofilament, light polypeptide): involved in, ISO; IEA
- Lonrf2 (LON peptidase N-terminal domain and ring finger 2): acts upstream of or within, ISA PMID:37474791

Further genes annotated to more specific terms (6):
- Atg7 (autophagy related 7)
- Daxx (Fas death domain-associated protein)
- Hnrnpa1 (heterogeneous nuclear ribonucleoprotein A1)
- Hsf1 (heat shock factor 1)
- Mapk13 (mitogen-activated protein kinase 13)
- Zc3h12a (zinc finger CCCH type containing 12A)

GO term: response to sodium arsenite
Any process that results in a change in state or activity of a cell or an organism (in terms of movement, secretion, enzyme production, gene expression, etc.) as a result of a sodium arsenite stimulus.
Identifier: GO:1903935
Parent terms: is a response to arsenic-containing substance; is a response to salt
Child terms with annotated genes: cellular response to sodium arsenite (6)
